Organism: Homo sapiens
Source: ChEA3 tissue library, cervix
Content: genes co-expressed with the factor in samples of this tissue

Co-expressed genes (299):
RP11-767N6.2 CTA-246H3.11 WAC SOCS5P4 RP4-800G7.3 RP11-797H7.1 RP3-468K18.6 ZNF664 ASB14 TCF20 SEC14L1P1 ZNF852 RP11-731C17.1 ZNF138 PAICSP1 ZNF749 RP11-390G14.1 CCNT1 MIX23P3 NRBF2P5 RP11-546B8.3 BNIP3P42 HEMK2 ZNF239 DPP8
BAZ1B ZC3HAV1L KIF13A ERI2 PIGCP1 ATP1B1P1 TOMM20 RP11-504G3.4 RP11-553D4.2 RP11-268I9.1 ZSCAN29 TAF5L HSPA8P14 RP11-662B19.1 RP11-325E14.5 IGF2BP3 HNRNPH1P1 RP11-62J1.3 ZNF770 RP11-175P13.3 RP3-389A20.5 ANKRD61 RPS15AP10 ZNF146 MARS2
ORC2 RP11-457I16.4 RP11-409K15.1 PURA RP1-128O3.6 HIGD1AP16 AK2 MFSD1P1 AC010132.11 MED1 RP11-831F12.3 FOXJ3 TCEA1P4 RP11-718B12.5 RP3-425C14.6 OCLM MAP2K4P1 QSER1 AC013470.8 RP4-814D15.1 GCNT1P3 TNPO1 SYCP2L IPO7 CHMP4BP1
PMS2 CTC-493P15.2 MYO16 LHX4 ZBTB6 CHCHD4P3 MBD4 WNK1 HNRNPA1P49 RP11-490K7.4 RP11-252I14.2 FCF1P7 POTED WWC2 RP11-265B8.5 ELK4 C1orf146 RPS3P2 DYRK1A RP13-685P2.7 NBPF2P PIP5K1A PDE7A RP11-589M4.4 NUTM1
ZNF343 RP3-466I7.1 RP11-144H23.2 RP11-240B13.2 MACIR HDAC1P2 RP11-328C8.2 AC007256.5 ZBTB44 DDI2 LIN9 NOP9 RP11-512F24.1 SNX18P7 TEX56P RIMKLBP2 OR5AM1P PTAR1 PURB ZBTB33 RP11-157J24.1 CTD-2339M3.1 TCERG1 DADB-127H9.10 RP11-241F15.3
PRPS1P2 BX072566.1 TADA1 FBXO30 PLEKHA8 TNKS2 MBLAC2 GTF2IP9 RPL7P57 RABEP1 PRDX3P2 SOCS7 MTCO1P1 RP11-382D8.3 DHX33 DDX42 RAP1AP COX6B1P5 RLIMP2 RP11-91P24.3 VPS54 BBX RCVRN DAMA-236L13.20 MORF4L1P1
OR7E117P MINDY4 ZNF767P SCML2P1 PTP4A1 RP3-406A7.5 CCT7P1 PHB1P15 CTA-313A17.2 RPL12P44 COQ10BP2 POFUT3 TMX2P1 USP48 RP11-101O6.2 RPEL1 ZFP62 RP11-325L12.5 NFIB DUS4L AMER1 RP11-95I19.2 PDE8B CHIAP2 LVRN
NUCKS1 BOLA2P2 RP5-1073F15.1 VDAC1P11 RP11-764I5.1 RP11-9M16.3 RP11-255A11.4 WDR53 UBE2CP1 KCTD7 BTF3L4P1 AC023271.1 TEAD1 TGM4 RP11-20I20.1 RP11-556O9.3 RP11-624D20.1 SORCS1 AURKC NCBP2 ARPC4-TTLL3 RP11-667M19.9 PHF5AP1 ST8SIA3 RP11-568G11.4
AIG1P1 SNRPGP3 ADGRG4 RP11-478C1.8 RP11-438J1.1 POGZ RPL36AP48 TEX38 HSFX2 DPRXP3 UBE2E1 NUTM2HP RP3-407E4.3 FAM199X RAC1P7 ARHGAP21 PRCD YIPF6 COX7A2P1 CTD-2017C7.3 SERBP1P4 RPS2P41 MSL2 ZKSCAN4 MTND1P3
TRIT1 TMEM253 PDE6C ARHGAP35 PDE1C TTC23L EIF4HP1 AC002400.1 RP11-927P21.6 SEPTIN7P1 AGO1 AC079741.2 ATP5MC1P6 RP11-241J12.1 GCFC2 PLET1 RP11-667M19.5 ZNF29P CTD-2228K2.2 RP11-8L18.2 GTF3AP1 NLK SELENOV HOXB9 AC013410.2
RP11-692M12.5 LARP1 H3P26 ZNF398 SFR1P1 NUFIP2 RAVER2 RBM26 UBQLN1 ATP5MFP6 DUX4 FABP5P15 ANP32CP ONECUT2 RP11-692E14.1 VEZF1 RP4-581O6.1 RP11-95J11.1 RP11-167P22.4 MIPEPP1 RP11-393I2.2 YPEL5P2 CBX3P5 MYL6P2 ZFYVE9
AADACL3 RP11-109M19.4 RP11-927P21.12 RP4-612C19.2 COX6CP10 MTATP6P24 RP11-214K3.5 MS4A5 ZFP69 GATA1 TPM3P1 ZSCAN5DP ALG3P1 MTND4LP9 RP11-460B17.1 AC006987.4 GABRB2 ZKSCAN8P1 RPS6KA3 ARR3 PUS7 AC016909.2 CTC-830E23.1 CTB-2L9.1

Transcription factor: ZBTB24 (zinc finger and BTB domain containing 24)
